Organism: Mus musculus
Source: miEAA, GO Annotations indirect mature

microRNAs (59):
mmu-let-7b-5p, mmu-miR-1192, mmu-miR-122-5p, mmu-miR-129-5p, mmu-miR-1306-5p, mmu-miR-140-3p, mmu-miR-141-3p, mmu-miR-143-3p, mmu-miR-145a-5p, mmu-miR-149-5p, mmu-miR-15a-5p, mmu-miR-17-5p, mmu-miR-181a-5p, mmu-miR-185-5p, mmu-miR-186-5p, mmu-miR-199a-5p, mmu-miR-1a-3p, mmu-miR-200a-3p, mmu-miR-203-5p, mmu-miR-206-3p, mmu-miR-2136, mmu-miR-23a-3p, mmu-miR-23b-3p, mmu-miR-27a-3p, mmu-miR-27b-3p,
mmu-miR-297a-5p, mmu-miR-29b-1-5p, mmu-miR-3079-5p, mmu-miR-30e-5p, mmu-miR-31-5p, mmu-miR-320-3p, mmu-miR-327, mmu-miR-329-3p, mmu-miR-33-5p, mmu-miR-335-3p, mmu-miR-340-5p, mmu-miR-3475-3p, mmu-miR-362-3p, mmu-miR-434-3p, mmu-miR-450b-5p, mmu-miR-466d-5p, mmu-miR-466f-3p, mmu-miR-466i-3p, mmu-miR-466i-5p, mmu-miR-466k, mmu-miR-466l-5p, mmu-miR-466m-3p, mmu-miR-466o-3p, mmu-miR-495-3p, mmu-miR-5114,
mmu-miR-5133, mmu-miR-672-5p, mmu-miR-673-5p, mmu-miR-680, mmu-miR-690, mmu-miR-694, mmu-miR-709, mmu-miR-760-3p, mmu-miR-872-5p

microRNA set: glial cell migration (GO:0008347)
